PMC3210466__F1
Homo sapiens, Harmonizome dataset PFOCR Pathway Figure Associations 2023

MTOR signaling pathways (Pathway Figure Optical Character Recognition, )

Study: PMC3210466
Link: https://pfocr.wikipathways.org/figures/PMC3210466__F1.html
Set type: pathway

Genes (7):
DISC1 MTOR PTEN RHEB RICTOR TSC1 TSC2
